Organism: Homo sapiens
Source: Harmonizome dataset DepMap CRISPR Gene Dependency
Set type: cell line
Association: gene-cell line associations by sensitivity of cell line to gene knockdown
Measurement: relative cell proliferation

Genes (208):
COPS7A ZER1 UBE3A KRTDAP PSKH2 SIAH3 CRTC3 GJB6 ECT2L SIPA1L3 SSX7 CYTIP DACH2 PABPC3 SLC25A48 FKBP1B CAPN5 KCNE2 KRT18 ZNF611 KCTD9 TSC1 CAMTA2 MGP WNT8A
ECM1 HDC TIGIT NT5C3B HOMER2 HOXD12 GPRC5D MAPT EIF2AK4 ATP7B TRHR IFNB1 BEST1 GCM1 SAXO4 STAP1 LAMP2 CALM1 ANKRD29 SMR3A FCAMR PLAAT3 CHRNA6 CYP27C1 UBE2R2
PRKD1 CCNB3 NMBR RFTN2 AMER3 UNC45B DCX ZNF630 GGA1 TMEM174 WDR86 SERPINA11 KCNJ3 DYNC1LI2 C3orf18 ASNS KSR2 MYO1H LHFPL5 SCGB1A1 HIGD1B MMP2 PRF1 DCAF4L1 SIM1
EGR3 IQCF6 CCL16 ATP6V1G2 GAD1 THAP10 STEAP1 SSMEM1 ASTL XAGE5 PTP4A1 TCP10L ANP32D DRP2 ASB12 MCHR2 GPR158 GAST NAALADL2 SIRPB1 TM4SF5 NCR3LG1 VWA3B CFAP45 ZNF385B
API5 GIMAP2 GPX6 ARHGAP15 ZNF233 NLK TRO HEBP1 CLIC6 ZPBP HOXB2 FMNL2 C19orf67 TSC2 IQCJ TRPV1 CHRNA1 CABP2 SNX30 CKM CCL2 PHOSPHO1 RGPD4 ZNF18 CCL20
IZUMO3 SEMA4C STOML3 RIPPLY1 DHX58 AOX1 PDE11A KRTAP6-2 JAZF1 SERPINA5 ALOX15B MSS51 DMRT2 SNX20 LHX8 IFNGR2 LPL ARMCX4 GJA3 TXNDC2 TSLIG2 H2AP ABRACL DPP3 DIPK1C
CPQ OR10C1 KRTAP26-1 SMIM14 GXYLT2 NRG1 CCNE2 KCNMB1 GPX5 UBASH3A STEAP1B IER3IP1 RNF14 PAGE4 SCN2A MCC OLFM4 CCDC170 SYNDIG1 TSPYL5 TBC1D1 LPXN ARMCX6 CLEC1B KRT27
BLVRA ZNF775 C2orf42 ACTR1B CST9 CPAP SETD1B SMIM17 KRABD5 LY75 SLC35G6 ANG TMOD2 GBP2 RTL4 LECT2 B3GALT5 CYLC1 MARK4 NPY2R VPREB3 SELENBP1 FAM163A PABIR3 ARG1
RD3L PEX5 PNMA2 UBE2Q1 SPANXN3 OTUD5 DTX1 NXPH3

Set: MS751
cell line derived from Cervical Carcinoma Metastasis (Cell Model Passports, SIDM00638)
Link: https://depmap.org/portal/cell_line/ACH-001360
